Phenotype: abnormal viscerocranium morphology
Species: Mus musculus
Database: Mouse Genome Informatics, Mammalian Phenotype annotations of single-gene genotypes
Description: any structural anomaly of the part of the skull that comprises the facial bones
Identifier: MP:0005274
Synonyms: abnormal facial bones morphology; abnormal facial skeleton morphology
Parent terms: is a abnormal cranium morphology; is a abnormal facial morphology
Child terms with annotated genes: abnormal vomer bone morphology (13); abnormal ethmoid bone morphology (8); abnormal nasal bone morphology (74); abnormal frontal bone morphology (86); abnormal jaw morphology (598); abnormal turbinate morphology (11); abnormal hyoid bone morphology (36); abnormal palatine bone morphology (49); abnormal zygomatic bone morphology (41); abnormal lacrimal bone morphology (1); abnormal interfrontal bone morphology (6); abnormal facial suture morphology (6); short facial bone (116); decreased facial bone number (70); facial bone hypoplasia (62); facial hyperostosis (5)
Further genes annotated only to more specific terms: 655

Genes whose perturbation gives this phenotype (13):
- Fgfr1 (fibroblast growth factor receptor 1): Fgfr1<tm2.1Cxd>/Fgfr1<+> PMID:21538817
- Dlx5 (distal-less homeobox 5): Dlx5/Dlx6<tm1Levi>/Dlx5/Dlx6<tm1Levi> PMID:12434331
- Apaf1 (apoptotic peptidase activating factor 1): Apaf1<tm1Her>/Apaf1<tm1Her> PMID:10656767
- Disp1 (dispatched RND transporter family member 1): Disp1<icb>/Disp1<tm1Amc> PMID:15269168
- Coro1c (coronin, actin binding protein 1C): Coro1c<tm1a(KOMP)Wtsi>/Coro1c<tm1a(KOMP)Wtsi>
- Flnb (filamin, beta): Flnb<tm1Vshn>/Flnb<tm1Vshn> PMID:17510210
- Tcof1 (treacle ribosome biogenesis factor 1): Tcof1<tm1Mjd>/Tcof1<+> PMID:16938878
- Dlx6 (distal-less homeobox 6): Dlx5/Dlx6<tm1Levi>/Dlx5/Dlx6<tm1Levi> PMID:12434331
- Mnt (max binding protein): Mnt<tm1.1Awb>/Mnt<tm1.1Awb> PMID:15028671
- Lrp2 (low density lipoprotein receptor-related protein 2): Lrp2<tm1Her>/Lrp2<tm1Her> PMID:8710893
- Hyal2 (hyaluronoglucosaminidase 2): Hyal2<tm1.1Bfla>/Hyal2<tm1.1Bfla> PMID:28081210
- Chtop (chromatin target of PRMT1): Chtop<tm1a(EUCOMM)Wtsi>/Chtop<tm1a(EUCOMM)Wtsi>
- Rpgrip1l (Rpgrip1-like): Rpgrip1l<tm1Urt>/Rpgrip1l<tm1Urt> PMID:17553904
